microRNA set: TMEM115
Species: Homo sapiens
Database: miEAA, miRTarBase mature

microRNAs (4):
hsa-miR-92b-3p hsa-miR-455-3p hsa-miR-615-3p hsa-let-7b-5p
